SNHG10 (small nucleolar RNA host gene 10)
Homo sapiens, LncTarD

Positively regulated targets (5):
- MYB (MYB proto-oncogene, transcription factor): Hepatocellular carcinoma, ceRNA(miR-150-5p), cell proliferation(+);cell migration(+);cell invasion(+);cell cycle(+);epithelial to mesenchymal transition(+); PMID 31101763
- SCARNA13 (small Cajal body-specific RNA 13): Hepatocellular carcinoma, cell proliferation(+);cell migration(+);cell invasion(+);cell cycle(+);epithelial to mesenchymal transition(+); PMID 31101763
- IRS2 (insulin receptor substrate 2): Parkinson's disease, ceRNA(miR-1277-5p), cell injury(+); PMID 34967697
- DDX54 (DEAD-box helicase 54): Gastric cancer, transcriptional regulation, cell proliferation(+);cell migration(+);apoptosis process(-);cell growth(+); PMID 32712782
- MIR3690 (microRNA 3690): Colorectal cancer, transcriptional regulation, cancer progression(+); PMID 34477483
